# ATP hydrolysis activity

Organism: Bos taurus
Source: Gene Ontology annotations
Aspect: molecular function
Evidence codes: IBA biological aspect of ancestor; IDA direct assay; IEA electronic annotation; IMP mutant phenotype; ISS sequence or structural similarity

Catalysis of the reaction: ATP + H2O = ADP + H+ phosphate. ATP hydrolysis is used in some reactions as an energy source, for example to catalyze a reaction or drive transport against a concentration gradient.

Genes annotated directly (4):
- ABCA4 (ATP binding cassette subfamily A member 4): enables, IDA PMID:10075733; IDA PMID:10767284; IEA; ISS
- ATP5F1B (ATP synthase F1 subunit beta): enables, IMP PMID:17510399
- DHX9 (DExH-box helicase 9): enables, IDA PMID:7511411; IEA; ISS; IBA
- VCP (valosin containing protein): enables, IEA; IBA; ISS

Genes annotated directly: enables, IEA (209):
LOC132342101, SMC4, LOC112441535, PMS2, RAD54L2, MCM4, DRC11, TOR3A, RFC5, ATP8B2, LOC101902435, MORC3, ABCG2, FIGNL1, ATP2B1, ATP11B, DDX54, ATP13A4, ATF7IP, ATP8B3, HSPH1, A0ABI0NQ81, ABCD1, RECQL5, LOC107131247,
ATP1A3, DHX29, NAV2, KATNAL1, ABCF2, CDC6, ATP11C, VWA8, LOC100847574, ABCE1, WRNIP1, ABCA9, LOC516849, ABCC3, ATP8B1, LOC509854, TAP2, TOR1A, PEX1, DDX52, DRC11L, IFIH1, ATP10B, ATP7A, ATP12A,
LOC100337390, ATP4A, ABCA5, SMC6, ABCB7, ABCC1, XRCC5, TAP1, ATAD3A, TRIP13, ATP1A4, ABCC5, ABCG8, LONP1, ATP1A1, ATP2B4, ABCC12, KATNAL2, ATP8A1, ABCA7, A0A3Q1LTQ4, LONP2, ABCA12, MDN1, IGHMBP2,
ABCF3, ABCC13, RIOK1, SMARCA5, RFC1, DDX25, MLH3, ABCB8, ATP8B4, CHTF18, ATP10A, LOC536660, PSMC3, ATP13A2, LOC618733, ABCB11, PSMC5, RUVBL1, ABCA14, LOC107131273, ABCD2, ATP13A1, LOC100337076, ABCG1, ABCC8,
ABCA10, ABCB6, YME1L1, LOC107131271, HYOU1, ATP1A2, ATP7B, KIF14, ATP6V1A, PMS1, ABCA3, PSMC1, RHOBTB3, ABCC9, WRN, MYO19, RFC2, ATP2A1, ABCA13, RFC4, DDX56, ABCF1, SHOC1, ABCA1, ABCA2,
ABCA6, NAV3, ABCC11, A0AAA9TZ11, LOC523126, BTAF1, MLH1, ATP10D, HSPA4, ABCB10, DHX34, ATP2A2, ATP2A3, MSH2, MYO5A, RTEL1, RAD50, SPG7, SMC1B, LOC100296627, ATP2C2, LOC521568, NVL, ABCB4, ATP13A5,
ABCD4, G3X861, ABCC6, LOC528412, ERCC6L, ABCG4, TOR2A, ATP2B2, ATP2C1, PSMC4, TOR1B, PSMC6, ABCB1, LOC100848700, ABCD3, ABCG5, EIF4A1, TOR4A, LOC515333, ATP9A, ORC1, SMC3, MORC4, AK6, MORC2,
AFG3L1, ABCC2, EIF4A2, DHX58, ATAD5, SMC2, DHX38, A0AAA9RZ86, PFN2, ABCC10, ABCB9, XRCC6, ATP13A3, ABCC4, LOC100299180, CCT5, LOC101906567, DDX18, DDX27, ASNA1, LOC512869, PSMC2, LOC520016, AFG2A, ABCA16,
HSPA4L, NLRP1, ABCB5, DDX47, ATP8A2, ATP9B, ATP11A, TDRD9, SMC1A

Genes annotated directly: enables, IBA (19):
C26H10orf88B, CHD6, CHD7, F1N4G9, INO80, KIF12, KIF13A, KIF15, KIF16B, KIF18B, KIF1C, KIF20A, KIF22, KIF2A, KIF2B, KIF5A, KIF6, KIF7, MYO9B

Genes annotated directly: enables, IEA; IBA (23):
HSPA2, FIGNL2, AFG1L, SPAST, CARNS1, ATAD2B, G3N2V5, VPS4B, KATNA1, HSPA14, HSPA13, HSPA6, PEX6, VPS4A, TRAP1, CLPX, HSPA1A, FIGN, HSP90AB1, NSF, ATAD2, HSPA1L, OLA1

Genes annotated directly: enables, IBA; IEA (4):
CHD8 CHD3 CHD4 KIF20B

Genes annotated directly: enables, IEA; ISS (17):
AFG3L2 ATAD1 BCS1L CCT2 CCT3 CCT4 CCT6A CCT6B CCT7 CCT8 CFTR DDX55 DNA2 MCM6 RUVBL2 SMARCA4 TCP1

Genes annotated directly: enables, ISS; IEA (28):
- ACTB (actin beta)
- ALPL (alkaline phosphatase, biomineralization associated)
- ASCC3 (activating signal cointegrator 1 complex subunit 3)
- CHD1L (chromodomain helicase DNA binding protein 1 like)
- DDX1 (DEAD-box helicase 1)
- DDX19A (DEAD-box helicase 19A)
- DDX39B (DExD-box helicase 39B)
- DDX4 (DEAD-box helicase 4)
- DHX30 (DExH-box helicase 30)
- DHX36 (DEAH-box helicase 36)
- EIF4A3 (eukaryotic translation initiation factor 4A3)
- ENTPD1 (ectonucleoside triphosphate diphosphohydrolase 1)
- ENTPD8 (ectonucleoside triphosphate diphosphohydrolase 8)
- ERCC2 (ERCC excision repair 2, TFIIH core complex helicase subunit)
- ERCC3 (ERCC excision repair 3, TFIIH core complex helicase subunit)
- G3BP1 (G3BP stress granule assembly factor 1)
- MCM3 (minichromosome maintenance complex component 3)
- MCM5 (minichromosome maintenance complex component 5)
- MCM7 (minichromosome maintenance complex component 7)
- MCM8 (minichromosome maintenance 8 homologous recombination repair factor)
- MCM9 (minichromosome maintenance 9 homologous recombination repair factor)
- NTPCR (nucleoside-triphosphatase, cancer-related)
- RHOT1 (ras homolog family member T1)
- RHOT2 (ras homolog family member T2)
- SMARCAD1 (SWI/SNF-related, matrix-associated actin-dependent regulator of chromatin, subfamily a, containing DEAD/H box 1)
- SMARCAL1 (SWI/SNF related, matrix associated, actin dependent regulator of chromatin, subfamily a like 1)
- SMPDL3A (sphingomyelin phosphodiesterase acid like 3A)
- ZRANB3 (zinc finger RANBP2-type containing 3)

Genes annotated directly: enables, IEA; ISS; IBA (8):
AFG2B, CLPB, GET3, HSP90AA1, HSP90B1, HSPA5, HSPA8, HSPA9

Genes annotated directly: enables, ISS (8):
- ACTA1 (actin alpha 1, skeletal muscle)
- ACTA2 (actin alpha 2, smooth muscle)
- ACTC1 (actin alpha cardiac muscle 1)
- ACTG1 (actin gamma 1)
- ACTG2 (actin gamma 2, smooth muscle)
- MOV10 (Mov10 RNA helicase)
- NLRP3 (NLR family pyrin domain containing 3)
- RAD51 (RAD51 recombinase)

Shown not to apply (2):
- CLU (clusterin): enables, ISS
- ERP29 (endoplasmic reticulum protein 29): enables, IDA PMID:9738895

Identifier: GO:0016887
Synonyms: adenosine 5'-triphosphatase activity; adenosine triphosphatase activity; adenosinetriphosphatase activity; ATP hydrolase activity; ATP phosphohydrolase activity
Parent terms: is a ribonucleoside triphosphate phosphatase activity; part of ATP-dependent activity
